# UGACCCA

Organism: Mus musculus
Source: miEAA, miRBase Seed family mature

microRNAs (1):
mmu-miR-6953-3p
